Organism: Homo sapiens
Source: DoRothEA, low-confidence levels D and E
Confidence scale: A (highest, curated) to E (lowest, predicted from motifs or co-expression)

Confidence E, positive mode of regulation (173):
AAAS, AARS2, AASDH, ABCC10, ACAD10, ACBD6, AP4B1, APOBEC3F, BBS10, BORCS8, C2CD5, C2orf81, C5orf63, CAD, CCDC89, CDK20, CDPF1, CEP41, CETN3, CLBA1, CNPY4, DFFB, DHFR2, EFCAB7, ELAC1,
ERI2, ETFBKMT, EXTL2, FAIM, FAM217B, FAM218A, FERRY3, FPGT, FRS3, GALT, GEMIN6, GIN1, GMPPA, GPX8, HEATR6, HEMK1, HEMK2, HFE, HLTF, IFT56, IFT80, IRAK1BP1, ITFG2, JRKL, KBTBD6,
KDM8, KHDC1, KIN, KRABD4, MAP3K12, MCMDC2, METTL6, MINPP1, MKS1, MPI, MRPS14, MTERF1, NAPEPLD, NSUN3, NUDT6, NVL, OGG1, OSGEPL1, PCNX4, PCYOX1L, PIGV, PMS1, POC5, POGLUT2, PRIMPOL,
PTCD2, PUS7L, PYCR2, RAD51D, RAD54B, RBM4B, RCBTB2, RFC5, RNASEL, RPGRIP1L, RWDD3, SCAND3, SEC22A, SENP8, SKP2, SLC2A11, SLC35B4, SLC38A9, SMARCAD1, SMUG1, SPIN2B, SPIN3, SUPT7L, TAMM41, TARS2,
TCTN1, TEFM, TFCP2, THAP9, THEM4, THNSL1, TIGD2, TIGD7, TIRAP, TMCO6, TMEM218, TMEM260, TMEM42, TRAM1L1, TRIM68, TRMT13, TRMT1L, TTC14, TTC5, WDR5B, XPO1, ZBED8, ZBED8L, ZFP37, ZFP62,
ZFP82, ZFP90, ZKSCAN3, ZKSCAN4, ZNF132, ZNF135, ZNF138, ZNF175, ZNF18, ZNF182, ZNF195, ZNF214, ZNF225, ZNF234, ZNF239, ZNF280D, ZNF311, ZNF320, ZNF334, ZNF391, ZNF501, ZNF512, ZNF518A, ZNF527, ZNF546,
ZNF549, ZNF561, ZNF572, ZNF585B, ZNF594, ZNF599, ZNF623, ZNF627, ZNF691, ZNF70, ZNF717, ZNF737, ZNF772, ZNF776, ZNF780A, ZNF780B, ZNF785, ZNF788P, ZNF793, ZSCAN20, ZSCAN26, ZSCAN30, ZSCAN9

Transcription factor: ZKSCAN7 (zinc finger with KRAB and SCAN domains 7)
